Organism: Caenorhabditis elegans
Source: Alliance of Genome Resources disease annotations
Evidence codes: IEA electronic annotation

Associated genes (3):
- F56B3.6 (Receptor expression-enhancing protein): implicated via orthology, IEA based on REEP6 (Hsa), Reep6 (Mmu)
- T03F6.6 (Receptor expression-enhancing protein): implicated via orthology, IEA based on REEP6 (Hsa), Reep6 (Mmu)
- yop-1 (Receptor expression-enhancing protein): implicated via orthology, IEA based on REEP6 (Hsa), Reep6 (Mmu)

Disease: retinitis pigmentosa 77
A retinitis pigmentosa that has material basis in mutation in the REEP6 gene on chromosome 19p13.
Identifier: DOID:0080350
Synonyms: REEP6-RELATED CONDITION; REEP6-RELATED DISORDERS; RP77
Parent terms: is a autosomal recessive disease; is a retinitis pigmentosa
